ZNF286B (zinc finger protein 286B (pseudogene))
Homo sapiens, ChEA3 tissue library, skin

Content: genes co-expressed with the factor in samples of this tissue

Co-expressed genes (300):
MTCO1P27, HMGB1P19, RP11-815I9.5, AC004920.2, PATE3, CYP4A22, SNRPGP9, HHIPL2, RP11-640N20.1, HIGD1AP1, LRRC74BNL, LY6G5B, HYAL3, SENP2, RP3-520B18.1, RPL12P20, NOC3L, RP11-332O19.2, RP11-158L12.2, PPARA, TAS2R13, THAP3, AC011290.5, CH17-39B16.1, CYP27C1,
OTULIN, SLC4A8, RP11-147I3.1, NDUFA5P11, SRIP2, AF013593.1, AC011295.1, RP11-834C11.7, RP1-290F12.3, RP11-1085N6.1, AC005776.1, CTC-534B23.1, COX4I1P1, NEURL1, KANSL2, SALL1, KRT18P31, CH17-262O2.2, KB-1205A7.1, GLRXP1, CDH15, RP11-1060J15.5, RP11-458F8.1, EIF4A1P1, PRDM10,
DEPDC7, UTP20, USP15, AP000347.4, LIX1L, RP11-232D9.1, MTCO2P27, AC017078.1, NPRL2, OPRK1, ZNF70, DDX52, RP11-365D23.4, IGSF6, GATAD1, SLC25A32, GPR83, CTAGE8, SLC35E4, LAMTOR3, CNR2, PTGIR, CTD-2194F4.2, MMACHC, RP4-756H11.5,
LMNTD1, PCDHB1, FRMD8P1, SLC29A4, LLNLF-187D8.1, CTD-2347I17.1, PDE11A, LASP1NB, PGBD4, CNDP1, MS4A10, MIR9-1HG, AC021876.4, C1orf174, LGI1, COA6, PEAK3, SMAGP, AKAP7, ZNF578, ISL1, RP1-34L19.1, RP11-231P20.2, ZNF716, TSPY23P,
UBDP1, AC098784.1, CTD-3093M3.1, REXO1L9P, IGHVIII-67-3, ELOCP12, ELOCP6, RP11-856M7.7, RP4-655C5.7, IGHVII-67-1, RP11-468N14.8, AC010518.2, CTD-2057D4.2, RP11-726G23.8, RP11-1437A8.2, RP11-395E19.5, RP11-76H14.5, AC005042.1, AC006499.9, AC008622.1, AC009121.1, AC011380.1, AC012363.1, AC016734.1, AC018902.1,
AC022210.1, AC026449.1, AC055866.1, AC063956.1, AC063956.2, AC069499.1, AC073130.2, AC104581.1, AC105009.1, AL138751.1, AL158839.1, AL162426.1, AL356135.1, AP001888.1, CH17-184J24.2, CH17-184J24.3, CH17-184J24.4, CH17-220P3.1, CH17-220P3.2, CH17-220P3.3, CR759815.1, CR847794.1, CT476828.15, CT476828.7, CT476828.8,
GU182339.6, GU182343.5, GU182351.11, GU182354.3, GU182354.5, GU182358.3, IGHD1-1, IGHD1-14, IGHD1-20, IGHD1-26, IGHD1-7, IGHD1OR15-1A, IGHD1OR15-1B, IGHD2-21, IGHD4-11, IGHD4-17, IGHD4-23, IGHD4-4, IGHD4OR15-4A, IGHD4OR15-4B, IGHD5-12, IGHD5-18, IGHD5-24, IGHD5-5, IGHD5OR15-5A,
IGHD5OR15-5B, IGHD6-13, IGHD6-19, IGHD6-25, IGHD6-6, IGHD7-27, IGHV1OR16-2, IGHVIII-22-2, REXO1L10P, RP1-66C13.2, RP11-145M9.2, RP11-147B8.3, RP11-157B13.10, RP11-23E10.5, RP11-324E6.8, RP11-32B5.4, RP11-483E23.12, RP11-536P16.11, RP6-166C19.17, RP6-166C19.18, RP6-166C19.20, RP6-166C19.23, SPDYE13, TRBD1, TRDD1,
TRDD2, TRDD3, USP9YP24, VN1R105P, WI2-1043J20.1, XXBAC-BCX105G6.11, RP11-586K12.5, USP9YP16, NMTRS-TGA3-1, WI2-2221J1.1, AC010518.3, RP11-147B8.2, ELOCP10, ELOCP34, RP11-413N13.1, IGLV3-31, RP11-529J17.5, AC007967.2, CTD-3216D2.4, TRIM60P10Y, IGHD3OR15-3A, IGHD3OR15-3B, IGHVIII-26-1, TRAPPC2P8, AL049872.1,
DNAJC19P2, RAB9AP5, CTC-281M20.3, AC008641.1, GU182352.6, RP11-598G2.1, GU182338.2, AC006445.1, RP1-81D8.6, RP11-5K16.3, USP9YP33, RP11-373F14.1, IGHVIII-67-2, NUP210P2, TSPY16P, SLC25A1P2, CH17-223I5.10, LL22NC03-102D1.16, RP11-536C10.22, RP11-373F14.2, IGHVIII-25-1, IGLVI-42, RP11-144A16.5, GNG5P1, IGLVVII-41-1,
IGHVII-65-1, RP11-475F14.1, RP11-27G13.5, KRT18P53, GU182353.5, RP11-317O24.3, IGHVIII-47-1, AC009892.2, RP11-586K12.7, AC017019.1, IGHVIII-5-1, AC137675.1, AC126407.1, RP11-507A3.1, GU182343.7, AC010154.2, RP1-37N7.7, XXBAC-B33L19.10, AL135842.1, USP9YP35, RP11-536C10.17, AC137527.2, LA16C-60G3.5, RP11-5C23.4, RP11-284H12.1,
RP11-390C19.1, AC005176.3, AL133475.1, TSPY24P, RPS28P1, RP4-608O15.4, USP9YP12, IGHVII-53-1, PNPLA4P1, YWHAEP2, MRPS18BP1, CRYGGP, DBET, RP11-1118M6.2, KRTAP9-10P, IGKV3-34, RP11-269M20.2, RP11-536C10.15, RP11-272G22.1, CT476828.1, CT476828.10, CT476828.12, CT476828.13, CT476828.14, CT476828.16
